Disease: Striatal Degeneration, Autosomal Dominant
Species: Rattus norvegicus
Database: Rat Genome Database disease ontology annotations
Identifier: DOID:9006845
Parent terms: is a autosomal dominant disease; is a Nerve Degeneration
Child terms with annotated genes: striatal degeneration 2 (1); Striatal Degeneration, Autosomal Dominant 1 (1)
Evidence codes: ISO sequence orthology

Genes annotated directly (1):
- Pde8b (phosphodiesterase 8B): ISO from CTD

Further genes annotated to more specific terms (1):
Pde10a
